Relations of Homo sapiens RAB39B in curated interaction databases, through Pathway Commons

RAB39B interacts with ALPI (IntAct/BioGRID) [PMID 28514442, 33961781]; ART3 (BioGRID) [PMID 26186194, 33961781]; BECN1 (IntAct) [PMID 24349490]; BPNT2 (BioGRID) [PMID 33961781]; C9orf72 (IntAct/BioGRID) [PMID 27103069, 27617292]; CARM1 (IntAct/BioGRID) [PMID 28514442]; CBL (IntAct/BioGRID) [PMID 28514442, 33961781]; CLEC16A (IntAct/BioGRID) [PMID 28514442, 33961781]; CSNK1E (BioGRID) [PMID 33961781]; CST9L (BioGRID) [PMID 33961781]; CTLA4 (BioGRID) [PMID 33961781]; DUSP14 (BioGRID) [PMID 33961781]; EFHD1 (BioGRID) [PMID 33961781]; FPR1 (BioGRID) [PMID 33961781]; GCGR (BioGRID) [PMID 33961781]; GOLGA2 (IntAct/BioGRID) [PMID 21516116, 25416956, 31515488]; GRPR (BioGRID) [PMID 33961781]; H2AC20 (BioGRID) [PMID 33961781]; H3-3A (BioGRID) [PMID 33961781]; H3-3B (BioGRID) [PMID 33961781]; H3-7 (BioGRID) [PMID 33961781]; HBS1L (IntAct/BioGRID) [PMID 28514442, 33961781]; HEXIM1 (BioGRID) [PMID 29845934]; KLK8 (IntAct/BioGRID) [PMID 26186194, 28514442, 33961781]; KLRC1 (BioGRID) [PMID 33961781].
RAB39B interacts with KPNA2 (IntAct/BioGRID) [PMID 28514442]; LAMP2 (BioGRID) [PMID 33961781]; LAMP3 (IntAct/BioGRID) [PMID 28514442, 33961781]; LRP1 (BioGRID) [PMID 33961781]; LRRC15 (BioGRID) [PMID 33961781]; NDUFA4 (BioGRID) [PMID 33961781]; OPRL1 (BioGRID) [PMID 33961781]; PIP4P1 (BioGRID) [PMID 35271311]; PLCD1 (BioGRID) [PMID 33961781]; PMEL (IntAct/BioGRID) [PMID 28514442, 33961781]; RAB33B (IntAct/BioGRID) [PMID 28514442, 33961781]; RAB3GAP1 (BioGRID) [PMID 16923123]; RAD50 (IntAct/BioGRID) [PMID 28514442, 33961781]; RUFY1 (IntAct/BioGRID) [PMID 25416956, 31515488]; SELENBP1 (BioGRID) [PMID 33961781]; SGSM3 (BioGRID) [PMID 16923123]; SLC15A1 (IntAct/BioGRID) [PMID 28514442, 33961781]; SLC18A2 (BioGRID) [PMID 33961781]; SLC39A9 (BioGRID) [PMID 33961781]; SMCR8 (IntAct) [PMID 27103069]; SQSTM1 (IntAct) [PMID 27103069]; TNFSF8 (IntAct/BioGRID) [PMID 28514442, 33961781]; TOMM22 (IntAct/BioGRID) [PMID 28514442, 33961781]; TRIM4 (IntAct/BioGRID) [PMID 28514442, 33961781]; TRIM67 (BioGRID) [PMID 36215168].
RAB39B interacts with TRIP6 (IntAct/BioGRID) [PMID 28514442, 33961781]; VPS26C (IntAct/BioGRID) [PMID 32296183]; WDR41 (IntAct) [PMID 27103069]; WHAMM (IntAct/BioGRID) [PMID 28514442, 33961781]; ZDHHC17 (IntAct/BioGRID) [PMID 24705354].